prostate carcinoma
Homo sapiens, Harmonizome dataset DISEASES Text-mining Gene-Disease Association Evidence Scores

A prostate cancer that has_material_basis_in abnormally proliferating cells derives_from epithelial cells. (Human Disease Ontology, DOID_10286)

Set type: disease
Association: gene-disease associations from automated text-mining of biomedical literature
Measurement: association by text-mining

Genes (440):
KLK3 AR ACP3 FOLH1 TAS1R3 AMACR GNRH1 TMPRSS2 TIPARP ZNF135 CHGA TP53 ANO7 GRP GSTP1 PSCA PTEN AKT1 EPB41L4B PDPN ERGIC2 CDKN1A TNFSF10 TNFRSF10D CDH1
HPN CASP3 BAX KIAA1210 PARP1 PTGS2 ERBB2 MMP7 ALPG ALPP ALPL MMP9 KLK2 MIR221 CERS2 CASP9 EEF1A1 EVA1C CMTM1 CCND1 CDK2 IGFBP3 PCNA ATP6V1F HOXB13
TRPC6 CFAP70 PTHLH SLC45A3 PTK2 CDK4 GRPR THAP2 TGFB1 DLC1 CD44 TNFRSF10C KRT7 MAEA EPB41L5 CD6 EGFR ESR1 ESR2 SEC23A LPXN DHRS9 CDKN1B ALOX15B MIR32
PLAU ADGRF1 FASN STEAP1 MSR1 MMP2 GSTA3 GSTA2 GSTA4 AKR1C3 HIF1A KRT18 GSTA1 SMUG1 IGF1 KRT20 UPK3A EPB41L3 MANSC1 LRRC26 VEGFA SPDEF FUBP3 ALOX12 MXI1
ENO2 ZFYVE9 RECK NOB1 CIMAP1A LOX SST HSD17B7 SMARCA5 NKX3-1 BAZ2A CCNB1 BCL2L1 MIR222 HRAS ODF4 CASP8 BIRC5 JPT1 GNRHR2 HMGN2P46 MIRLET7C SVIL RMDN3 FGF2
RNF123 PIF1 IBSP NLRP11 KRT5 MIR145 EPB41L2 ANKRD11 ETV1 SRC ANXA5 RAB3B PXN BMP6 CDK1 IGFBP2 SLC16A6 CDKN2A TNFRSF11B S100A2 IL6 SFN DCAF6 F8 GDF15
SLC43A1 STAT3 TIMP2 NFKBIA SLC16A7 SYP OAZ2 BMP3 PPP1CA ST14 NDRG1 USP19 FN1 RBM23 MNX1 CDC25C NPB KDR JUN TNC MSMB CCN1 ODF2 IL17RC PAX8
TOP1 FGFBP2 CADM3 KRT34 TNFRSF10B AURKA BRCA2 MTA1 NDUFAB1 HMGN2 SHBG ARHGAP18 BMX ADAMTS14 TRPM8 SPP1 FOXA2 MIR96 CDX2 CAV1 STMN3 CD34 KRT8 GP5 UBE4A
DUSP16 NCOA4 SRD5A2 MTOR HIPK1 CTNND1 FAM107A PPP2CB TLN2 CRISP3 XIAP GGN EPHA2 ETV4 CDH2 BTG2 RUNX2 CCAR1 UBE2C STARD13 EFL1 CTSE HSD17B6 RASSF10 MCRIP2
EPB41L1 CADM4 EZH2 PIAS3 TRPS1 CADM2 MED25 HLA-B RB1 ETV5 SDC2 NTRK1 SV2B PDLIM4 LGALS3 TERT LGALS1 NOP2 MCRS1 HBA1 ERBB3 SERPINE1 RGS10 FABP3 KCTD11
TACC2 HERPUD1 WFDC1 TNS1 MAPK9 PLG NAP1L1 CYP1B1 DMTN RHOQ HLA-A ACR ATP6V0C IPO7 WDR19 SLC35G5 HBA2 ELK4 TIMP3 RASSF1 ARHGAP1 HSPA4 MMP1 FBLN1 PSMG3
PTPRA SLC15A4 CAVIN2 MIR100 HESX1 CSF2 E2F4 SSNA1 GHR SPOCK1 CTSD PNPT1 IGHV3-30 ACP4 PPIG PART1 ADAR AKR1C2 SHH NKX2-1 EIF3H TNF MAP2K6 HDAC9 SEBOX
STK24 ALKBH3 LPCAT3 AGR2 RELA SNAPIN TPGS2 PDZK1IP1 CNR1 AMD1 YY1 QSOX1 FGF9 PNMA2 GP6 RARB PTH GRHL1 NGF HNRNPK PAG1 GALNT1 MAP9 RLN2 DNTT
MYC RPL3 DAXX LYVE1 DGKZ NUMB IL2 PDZD2 RARS1 SALL4 CLTB NPS EFNA1 DDIT3 PGR BMP4 TACC1 TAGLN HEY1 IGFBP6 H3-3A LAMB3 H3-3B SERPINA2 TIMP1
PGC ELF5 MAL2 GOLM1 VPS72 GHRH BGLAP NOL9 PROM1 CPA4 MDM2 SLC2A12 GLI1 KRT14 BIN1 LRPPRC SACK1H MCAM MAP2K4 PAX2 ASCL1 INA CD24 MUC5B GSR
MSI2 NMBR SPOP TIE1 HES6 PDZD4 SCGN SIAH2 CLDN3 IL4I1 THBD MAX PZP BRS3 WDR5 UBE2D2 MCAT ACD AKR1C4 S100P ATP5PO TNFSF12 RCHY1 DAB2IP CENPE
PIDD1 SPHK1 ZFX CLDN4 EEF1A2 PML HECA ZFY ACAA1 CRAT BCL2A1 HMMR PLD2 CLCN6 RGN TGFBR3 RAD21 TJP2 S100A4 FGFR1 AKR1C1 KLKB1 POMC NEUROG1 ANKH
CEACAM5 CGB7 CGB5 HGFAC CXCL6 SDC1 GPX2 CLDN1 PEG10 PRMT1 CGB3 CGB8 CLDN7 EEF1A1P6 PRDM2
